# H3K4me3_bronchial epithelial cell_hg19_2

Organism: Homo sapiens
Source: Harmonizome dataset ENCODE Histone Modification Site Profiles
Set type: histone modification site profile
Association: gene-histone modification site profile associations by modification of histone near gene in cell line
Measurement: histone DNA-binding by ChIP-seq

Genes (2163):
A2ML1, A4GALT, AAAS, AACS, AADAT, AAGAB, AAK1, AAMDC, AAMP, AANAT, AAR2, AARD, AARS1, AARS2, AARSD1, AASDH, AASDHPPT, AASS, AATF, ABAT, ABCA1, ABCA11P, ABCA12, ABCA17P, ABCA2,
ABCA3, ABCA5, ABCA7, ABCB10, ABCB6, ABCB7, ABCB8, ABCB9, ABCC1, ABCC10, ABCC13, ABCC3, ABCC4, ABCC5, ABCC6P1, ABCC6P2, ABCD1, ABCD2, ABCD3, ABCD4, ABCE1, ABCF2, ABCF3, ABCG2, ABCG4,
ABHD1, ABHD10, ABHD11, ABHD12, ABHD13, ABHD14A, ABHD14A-ACY1, ABHD14B, ABHD15, ABHD17A, ABHD17B, ABHD17C, ABHD18, ABHD2, ABHD3, ABHD4, ABHD5, ABHD6, ABHD8, ABI1, ABI2, ABL1, ABL2, ABLIM1, ABLIM2,
ABLIM3, ABRACL, ABT1, ABTB1, ABTB2, ABTB3, ACAA1, ACAA2, ACACA, ACAD10, ACAD11, ACAD8, ACAD9, ACADL, ACADM, ACADS, ACADSB, ACADVL, ACAP2, ACAP3, ACAT1, ACAT2, ACBD3, ACBD4, ACBD5,
ACBD6, ACBD7, ACCS, ACD, ACE, ACER2, ACER3, ACHE, ACIN1, ACKR3, ACLY, ACO1, ACO2, ACOT1, ACOT13, ACOT2, ACOT4, ACOT7, ACOT8, ACOT9, ACOX1, ACOX3, ACOXL, ACP1, ACP2,
ACP3, ACP5, ACP6, ACRBP, ACSF2, ACSF3, ACSL1, ACSL3, ACSL4, ACSL6, ACSM3, ACSS1, ACSS2, ACSS3, ACTA2, ACTB, ACTG1, ACTL10, ACTL6A, ACTMAP, ACTN1, ACTN2, ACTN3, ACTN4, ACTR10,
ACTR1A, ACTR1B, ACTR2, ACTR3, ACTR3B, ACTR3C, ACTR5, ACTR6, ACTR8, ACTRT3, ACVR1, ACVR1B, ACVR1C, ACVR2A, ACVR2B, ACY1, ACY3, ACYP1, ACYP2, ADA, ADAM10, ADAM11, ADAM12, ADAM15, ADAM17,
ADAM19, ADAM22, ADAM23, ADAM28, ADAM32, ADAM8, ADAM9, ADAMTS1, ADAMTS15, ADAMTS17, ADAMTS19, ADAMTS3, ADAMTS5, ADAMTS6, ADAMTS7, ADAMTS9, ADAMTS9-AS2, ADAMTSL3, ADAMTSL4, ADAMTSL5, ADAP1, ADAP2, ADAR, ADARB1, ADARB2,
ADAT1, ADAT2, ADAT3, ADCK1, ADCK2, ADCK5, ADCY1, ADCY2, ADCY3, ADCY4, ADCY5, ADCY6, ADCY9, ADD1, ADD3, ADGB, ADGRA2, ADGRA3, ADGRB2, ADGRB3, ADGRD2, ADGRE2, ADGRE5, ADGRF1, ADGRF3,
ADGRF4, ADGRG1, ADGRG2, ADGRG6, ADGRL1, ADGRL2, ADGRV1, ADH5, ADH7, ADHFE1, ADI1, ADIPOR1, ADIPOR2, ADIRF, ADISSP, ADK, ADM, ADM2, ADM5, ADNP, ADNP2, ADO, ADORA1, ADORA2B, ADPGK,
ADPRH, ADPRM, ADPRS, ADRA1A, ADRA1B, ADRA1D, ADRA2A, ADRA2B, ADRA2C, ADRB1, ADRB2, ADRM1, ADSL, ADSS1, ADSS2, AEBP1, AEBP2, AEN, AFAP1, AFAP1L1, AFAP1L2, AFF1, AFF2, AFF4, AFG3L1P,
AFG3L2, AFMID, AFTPH, AGA, AGAP1, AGAP11, AGAP3, AGBL2, AGBL3, AGBL4, AGBL5, AGFG1, AGFG2, AGGF1, AGK, AGL, AGMAT, AGMO, AGO1, AGO2, AGO3, AGO4, AGPAT1, AGPAT2, AGPAT3,
AGPAT4, AGPAT5, AGPS, AGR2, AGRN, AGTPBP1, AGTRAP, AHCTF1, AHCYL1, AHCYL2, AHDC1, AHI1, AHNAK, AHNAK2, AHR, AHSA1, AHSA2P, AIDA, AIF1L, AIFM1, AIFM2, AIFM3, AIG1, AIMP1, AIMP2,
AIP, AIRIM, AJAP1, AJM1, AJUBA, AK1, AK2, AK3, AK4, AK5, AK7, AK8, AK9, AKAP1, AKAP10, AKAP11, AKAP12, AKAP13, AKAP5, AKAP7, AKAP8, AKAP8L, AKAP9, AKIP1, AKIRIN1,
AKIRIN2, AKR1A1, AKR1B1, AKR1B10, AKR1B15, AKR1C1, AKR1E2, AKR7A2, AKR7A3, AKT1, AKT1S1, AKT2, AKTIP, ALAD, ALAS1, ALCAM, ALDH16A1, ALDH18A1, ALDH1A2, ALDH1A3, ALDH1B1, ALDH1L1, ALDH1L2, ALDH2, ALDH3A1,
ALDH3A2, ALDH3B1, ALDH4A1, ALDH5A1, ALDH6A1, ALDH7A1, ALDH9A1, ALDOA, ALDOC, ALG1, ALG10, ALG10B, ALG11, ALG12, ALG13, ALG14, ALG2, ALG3, ALG5, ALG6, ALG8, ALG9, ALKBH1, ALKBH2, ALKBH3,
ALKBH4, ALKBH5, ALKBH6, ALKBH7, ALKBH8, ALMS1, ALOX12, ALOX12P2, ALOX15, ALOX15B, ALOX15P1, ALOX5, ALOXE3, ALPK1, ALS2, ALS2CL, ALX1, ALYREF, AMACR, AMBRA1, AMD1, AMDHD1, AMDHD2, AMER1, AMER3,
AMFR, AMIGO1, AMIGO2, AMIGO3, AMMECR1L, AMN, AMN1, AMOT, AMOTL1, AMOTL2, AMPD2, AMPD3, AMT, AMZ2, AMZ2P1, ANAPC1, ANAPC10, ANAPC11, ANAPC13, ANAPC15, ANAPC16, ANAPC2, ANAPC4, ANAPC5, ANAPC7,
ANG, ANGEL1, ANGEL2, ANGPT1, ANGPTL4, ANGPTL5, ANK2, ANK3, ANKAR, ANKDD1A, ANKEF1, ANKFY1, ANKH, ANKHD1, ANKHD1-EIF4EBP3, ANKIB1, ANKK1, ANKLE1, ANKLE2, ANKMY1, ANKMY2, ANKRA2, ANKRD10, ANKRD11, ANKRD12,
ANKRD13A, ANKRD13B, ANKRD13C, ANKRD13D, ANKRD16, ANKRD17, ANKRD18A, ANKRD18B, ANKRD18DP, ANKRD19P, ANKRD2, ANKRD20A11P, ANKRD20A2P, ANKRD20A3P, ANKRD20A4P, ANKRD20A5P, ANKRD20A8P, ANKRD22, ANKRD24, ANKRD26, ANKRD26P3, ANKRD27, ANKRD28, ANKRD29, ANKRD30BL,
ANKRD31, ANKRD33B, ANKRD34A, ANKRD34B, ANKRD35, ANKRD36, ANKRD36B, ANKRD37, ANKRD39, ANKRD40, ANKRD42, ANKRD44, ANKRD45, ANKRD46, ANKRD49, ANKRD50, ANKRD52, ANKRD53, ANKRD54, ANKRD6, ANKRD63, ANKRD65, ANKRD9, ANKS1A, ANKS1B,
ANKS3, ANKS6, ANKUB1, ANKZF1, ANLN, ANO1, ANO10, ANO2, ANO5, ANO6, ANO8, ANO9, ANOS1, ANP32A, ANP32B, ANP32E, ANTXR1, ANTXR2, ANXA1, ANXA11, ANXA2, ANXA2R, ANXA3, ANXA4, ANXA5,
ANXA6, ANXA7, ANXA8L1, AOPEP, AOX1, AP1AR, AP1B1, AP1G1, AP1G2, AP1M1, AP1M2, AP1S1, AP1S2, AP1S3, AP2A1, AP2A2, AP2B1, AP2M1, AP2S1, AP3B1, AP3B2, AP3D1, AP3M1, AP3M2, AP3S1,
AP3S2, AP4B1, AP4E1, AP4M1, AP4S1, AP5M1, AP5S1, AP5Z1, APAF1, APBA1, APBA3, APBB1, APBB2, APBB3, APC, APCDD1, APCDD1L, APEH, APEX1, APEX2, APH1A, APH1B, API5, APIP, APLF,
APLN, APLP1, APLP2, APMAP, APOA1, APOBEC3B, APOBEC3C, APOBEC3F, APOBEC3G, APOC1, APOC1P1, APOD, APOE, APOL1, APOL2, APOL6, APOLD1, APOM, APOO, APOOL, APP, APPBP2, APPL1, APPL2, APRT,
APTX, AQP11, AQP3, AQP4-AS1, AQR, AR, ARAF, ARAP1, ARAP2, ARAP3, ARCN1, AREG, AREL1, ARF1, ARF3, ARF4, ARF5, ARF6, ARFGAP1, ARFGAP2, ARFGAP3, ARFGEF1, ARFGEF2, ARFGEF3, ARFIP1,
ARFIP2, ARFRP1, ARG2, ARGLU1, ARHGAP1, ARHGAP10, ARHGAP11A, ARHGAP11B, ARHGAP12, ARHGAP17, ARHGAP18, ARHGAP19, ARHGAP19-SLIT1, ARHGAP20, ARHGAP21, ARHGAP22, ARHGAP23, ARHGAP24, ARHGAP26, ARHGAP27, ARHGAP29, ARHGAP31, ARHGAP32, ARHGAP33, ARHGAP4,
ARHGAP40, ARHGAP42, ARHGAP44, ARHGAP5, ARHGAP5-AS1, ARHGAP8, ARHGDIA, ARHGEF1, ARHGEF10, ARHGEF10L, ARHGEF11, ARHGEF12, ARHGEF16, ARHGEF17, ARHGEF18, ARHGEF19, ARHGEF2, ARHGEF25, ARHGEF26, ARHGEF26-AS1, ARHGEF28, ARHGEF3, ARHGEF37, ARHGEF39, ARHGEF40,
ARHGEF5, ARHGEF7, ARID1A, ARID1B, ARID2, ARID3A, ARID3B, ARID3C, ARID4A, ARID4B, ARID5A, ARID5B, ARIH1, ARIH2, ARIH2OS, ARK2N, ARL1, ARL10, ARL13B, ARL14EP, ARL15, ARL16, ARL2, ARL2-SNX15, ARL2BP,
ARL3, ARL4A, ARL4C, ARL4D, ARL5A, ARL5B, ARL5C, ARL6, ARL6IP1, ARL6IP4, ARL6IP5, ARL6IP6, ARL8A, ARL8B, ARL9, ARMC1, ARMC10, ARMC2, ARMC3, ARMC5, ARMC6, ARMC7, ARMC8, ARMC9, ARMCX1,
ARMCX2, ARMCX3, ARMCX4, ARMCX5, ARMCX5-GPRASP2, ARMCX6, ARMH1, ARMH3, ARMH4, ARNT, ARNT2, ARPC1A, ARPC1B, ARPC2, ARPC3, ARPC4, ARPC4-TTLL3, ARPC5, ARPC5L, ARPIN, ARPIN-AP3S2, ARPP19, ARRB1, ARRB2, ARRDC1,
ARRDC1-AS1, ARRDC2, ARRDC3, ARRDC4, ARSA, ARSB, ARSD, ARSG, ARSI, ARSJ, ARSK, ART5, ARTN, ARV1, ARVCF, AS3MT, ASAH1, ASAH2B, ASAP1, ASAP2, ASAP3, ASB1, ASB13, ASB16-AS1, ASB3,
ASB6, ASB7, ASB8, ASCC1, ASCC2, ASCC3, ASCL1, ASCL2, ASF1A, ASF1B, ASGR1, ASH1L, ASH2L, ASIC1, ASL, ASNS, ASNSD1, ASPH, ASPHD1, ASPHD2, ASPM, ASPSCR1, ASRGL1, ASS1, ASTE1,
ASTN2, ASXL1, ASXL2, ASXL3, ATAD1, ATAD2, ATAD2B, ATAD3A, ATAD3B, ATAD5, ATE1, ATF1, ATF2, ATF3, ATF4, ATF5, ATF6, ATF6B, ATF7, ATF7IP, ATF7IP2, ATG10, ATG101, ATG12, ATG13,
ATG14, ATG16L1, ATG16L2, ATG2A, ATG2B, ATG3, ATG4A, ATG4B, ATG4C, ATG4D, ATG5, ATG7, ATG9A, ATIC, ATL1, ATL2, ATL3, ATM, ATMIN, ATN1, ATOH7, ATOH8, ATOX1, ATP10A, ATP10D,
ATP11A, ATP11B, ATP12A, ATP13A1, ATP13A2, ATP13A4, ATP1A1, ATP1A1-AS1, ATP1A3, ATP1B1, ATP1B3, ATP2A1, ATP2A2, ATP2A3, ATP2B4, ATP2C1, ATP2C2, ATP5F1A, ATP5F1B, ATP5F1C, ATP5F1D, ATP5F1E, ATP5IF1, ATP5MC1, ATP5MC2,
ATP5MC3, ATP5ME, ATP5MF, ATP5MF-PTCD1, ATP5MG, ATP5MJ, ATP5PB, ATP5PD, ATP5PF, ATP5PO, ATP6AP1, ATP6AP2, ATP6V0A1, ATP6V0A2, ATP6V0B, ATP6V0C, ATP6V0CP3, ATP6V0D1, ATP6V0E1, ATP6V0E2, ATP6V1A, ATP6V1B2, ATP6V1C1, ATP6V1C2, ATP6V1D,
ATP6V1E1, ATP6V1F, ATP6V1G1, ATP6V1G2, ATP6V1H, ATP7A, ATP7B, ATP8A1, ATP8A2, ATP8B1, ATP8B2, ATP8B3, ATP8B5P, ATP9A, ATP9B, ATPAF1, ATPAF2, ATR, ATRAID, ATRIP, ATRN, ATRNL1, ATRX, ATXN1, ATXN10,
ATXN1L, ATXN2, ATXN2L, ATXN3, ATXN7, ATXN7L1, ATXN7L2, ATXN7L3, ATXN7L3B, AUH, AUNIP, AUP1, AURKA, AURKAIP1, AURKB, AURKC, AUTS2, AVEN, AVL9, AVPI1, AVPR1A, AVPR1B, AXDND1, AXIN1, AXIN2,
AXL, AZI2, AZIN1, AZIN2, B2M, B3GALNT1, B3GALNT2, B3GALT2, B3GALT4, B3GALT6, B3GAT2, B3GAT3, B3GLCT, B3GNT1, B3GNT2, B3GNT3, B3GNT4, B3GNT5, B3GNT7, B3GNT8, B3GNT9, B4GALNT1, B4GALNT2, B4GALNT3, B4GALNT4,
B4GALT1, B4GALT2, B4GALT3, B4GALT4, B4GALT5, B4GALT6, B4GALT7, B9D1, B9D2, BAALC, BAALC-AS2, BABAM1, BABAM2, BACC1, BACE1, BACE2, BACH2, BAD, BAG1, BAG2, BAG3, BAG4, BAG5, BAHCC1, BAHD1,
BAIAP2, BAIAP2L1, BAK1, BAMBI, BANF1, BANK1, BANP, BAP1, BARD1, BARX2, BASP1, BATF, BATF3, BAX, BAZ1A, BAZ1B, BAZ2A, BAZ2B, BBC3, BBIP1, BBLN, BBOF1, BBOX1, BBS1, BBS10,
BBS12, BBS2, BBS4, BBS5, BBS7, BBS9, BBX, BCAM, BCAP29, BCAP31, BCAR1, BCAR3, BCAS2, BCAS3, BCAS4, BCAT1, BCAT2, BCCIP, BCDIN3D, BCKDHA, BCKDHB, BCKDK, BCL10, BCL11A, BCL11B,
BCL2, BCL2L1, BCL2L10, BCL2L11, BCL2L12, BCL2L13, BCL2L2, BCL2L2-PABPN1, BCL3, BCL6, BCL6B, BCL7A, BCL7B, BCL7C, BCL9, BCL9L, BCLAF1, BCO2, BCOR, BCORP1, BCR, BCS1L, BDH2, BDKRB2, BDNF,
BDNF-AS, BDP1, BEAN1, BECN1, BEGAIN, BEND3, BEND5, BEND6, BEST4, BET1, BET1L, BEX2, BEX4, BEX5, BFAR, BFSP1, BHLHA15, BHLHA9, BHLHE22, BHLHE40, BHLHE41, BICC1, BICD1, BICD2, BICDL1,
BICDL2, BID, BIK, BIN1, BIN3, BIRC2, BIRC3, BIRC5, BIRC6, BIVM, BKGD, BLCAP, BLM, BLMH, BLNK, BLOC1S1, BLOC1S1-RDH5, BLOC1S2, BLOC1S3, BLOC1S4, BLOC1S5, BLOC1S5-TXNDC5, BLOC1S6, BLVRA, BLVRB,
BLZF1, BMAL1, BMAL2, BMERB1, BMF, BMI1, BMP1, BMP2, BMP2K, BMP3, BMP4, BMP6, BMP8A, BMP8B, BMPER, BMPR1A, BMPR1B, BMPR2, BMS1, BMS1P1, BMS1P4, BNC1, BNC2, BNIP1, BNIP2,
BNIP3, BNIP3L, BNIPL, BOC, BOD1, BOD1L1, BOK, BOK-AS1, BOLA1, BOLA3, BOLA3-DT, BOP1, BORA, BORCS6, BORCS7, BORCS7-ASMT, BPGM, BPHL, BPNT1, BPTF, BRAF, BRAP, BRAT1, BRCA1, BRCA2,
BRCC3, BRD1, BRD3, BRD7, BRD8, BRD9, BRF1, BRF2, BRI3, BRI3BP, BRINP1, BRINP2, BRINP3, BRIP1, BRIX1, BRK1, BRME1, BRMS1, BRMS1L, BROX, BRPF1, BRPF3, BRSK2, BRWD1, BRWD1-AS1,
BRWD3, BSCL2, BSDC1, BSG, BSN, BSN-DT, BSPRY, BST1, BTAF1, BTBD1, BTBD10, BTBD2, BTBD3, BTBD6, BTBD7, BTBD8, BTBD9, BTC, BTD, BTF3, BTF3L4, BTG1, BTG2, BTG3, BTG4,
BTN2A1, BTN2A2, BTN2A3P, BTN3A1, BTN3A2, BTN3A3, BTRC, BUB1, BUB1B, BUB3, BUD13, BUD31, BYSL, BZW1, BZW2, C10orf67, C10orf88, C10orf95, C11orf24, C11ORF48, C11orf52, C11orf58, C11orf65, C11orf68, C11orf71,
C11orf87, C11orf91, C11orf96, C12orf42, C12orf43, C12orf56, C12orf57, C12orf60, C12orf75, C14orf119, C14orf132, C14orf39, C14orf93, C15orf40, C15orf61, C15orf62, C16orf46, C16orf86, C16orf95, C17orf100, C17orf107, C17orf58, C17orf75, C18ORF21, C18orf32,
C18orf54, C19orf12, C19orf25, C19orf33, C19orf44, C19orf47, C19orf48P, C19orf53, C19orf73, C1D, C1GALT1, C1GALT1C1, C1orf115, C1orf116, C1orf122, C1orf159, C1orf174, C1orf198, C1orf21, C1orf210, C1orf216, C1orf220, C1orf35, C1orf50, C1orf52,
C1orf53, C1orf56, C1orf74, C1QBP, C1QL1, C1QL3, C1QL4, C1QTNF1, C1QTNF2, C1QTNF6, C1R, C1RL, C1RL-AS1, C20orf144, C20orf96, C21orf58, C21orf91, C22orf23, C22orf39, C22orf46P, C2CD2, C2CD2L, C2CD3, C2CD4A, C2CD4B,
C2CD4C, C2CD4D, C2CD5, C2orf15, C2orf42, C2orf68, C2orf69, C2orf76, C2orf81, C3orf18, C3orf38, C3orf52, C3orf62, C3orf70, C3orf80, C4orf33, C4orf36, C4orf46, C5orf15, C5orf22, C5orf24, C5orf34, C5orf52, C5orf63, C6orf118,
C6orf120, C6orf132, C6orf141, C6orf52, C6orf62, C6orf89, C7orf25, C7orf57, C8G, C8orf33, C8orf34, C8orf44, C8orf44-SGK3, C8orf48, C8orf58, C8orf76, C8orf82, C9orf163, C9orf40, C9orf43, C9orf50, C9orf72, C9orf78, C9orf85, CA10,
CA11, CA12, CA13, CA14, CA2, CA3, CA5B, CA5BP1, CA7, CA8, CA9, CAAP1, CAB39, CAB39L, CABCOCO1, CABIN1, CABLES1, CABLES2, CABP1, CABYR, CACFD1, CACHD1, CACNA1C, CACNA1D, CACNA1G,
CACNA1S, CACNA2D1, CACNA2D3, CACNB1, CACNB2, CACNB3, CACNB4, CACNG4, CACTIN, CACTIN-AS1, CACUL1, CACYBP, CAD, CADM1, CADM2, CADM4, CADPS, CADPS2, CAGE1, CAHM, CALB2, CALCB, CALCOCO1, CALCOCO2, CALCRL,
CALD1, CALHM2, CALM1, CALM2, CALM3, CALML4, CALR, CALR3, CALU, CALY, CAMK1, CAMK1D, CAMK2D, CAMK2G, CAMK2N1, CAMK2N2, CAMK4, CAMKK1, CAMKK2, CAMKMT, CAMLG, CAMSAP1, CAMSAP2, CAMSAP3, CAMTA1,
CAMTA2, CAND1, CAND2, CANT1, CANX, CAP1, CAP2, CAPG, CAPN1, CAPN10, CAPN15, CAPN5, CAPN7, CAPNS1, CAPNS2, CAPRIN1, CAPRIN2, CAPS, CAPS2, CAPZA1, CAPZA2, CAPZB, CARD10, CARD11, CARD16,
CARD19, CARD6, CARD8, CARF, CARHSP1, CARINH, CARM1, CARNMT1, CARS1, CARS2, CASC15, CASC2, CASC3, CASD1, CASK, CASKIN1, CASKIN2, CASP10, CASP2, CASP3, CASP4, CASP6, CASP7, CASP8, CASP8AP2,
CASP9, CAST, CASZ1, CAT, CATSPER2P1, CATSPERD, CATSPERE, CATSPERG, CAV1, CAV2, CBARP, CBFA2T2, CBFB, CBL, CBLB, CBLC, CBLL1, CBLN1, CBLN3, CBR1, CBR3, CBR4, CBS, CBX1, CBX2,
CBX3, CBX3P2, CBX4, CBX5, CBX6, CBX7, CBX8, CBY1, CC2D1A, CC2D1B, CC2D2A, CC2D2B, CCAR1, CCAR2, CCBE1, CCDC102A, CCDC102B, CCDC106, CCDC107, CCDC110, CCDC112, CCDC117, CCDC12, CCDC120, CCDC121,
CCDC122, CCDC124, CCDC126, CCDC127, CCDC13, CCDC134, CCDC136, CCDC137, CCDC138, CCDC14, CCDC142, CCDC144BP, CCDC144CP, CCDC146, CCDC148, CCDC15, CCDC150, CCDC152, CCDC157, CCDC159, CCDC160, CCDC163, CCDC167, CCDC169, CCDC169-SOHLH2,
CCDC170, CCDC171, CCDC174, CCDC175, CCDC177, CCDC178, CCDC18, CCDC180, CCDC181, CCDC184, CCDC185, CCDC186, CCDC22, CCDC24, CCDC25, CCDC28A, CCDC28B, CCDC3, CCDC32, CCDC34, CCDC38, CCDC39, CCDC40, CCDC42, CCDC43,
CCDC47, CCDC50, CCDC51, CCDC57, CCDC59, CCDC6, CCDC60, CCDC61, CCDC62, CCDC63, CCDC66, CCDC68, CCDC69, CCDC7, CCDC71, CCDC71L, CCDC74A, CCDC74B, CCDC77, CCDC78, CCDC8, CCDC80, CCDC82, CCDC83, CCDC85A,
CCDC85B, CCDC85C, CCDC86, CCDC87, CCDC88A, CCDC88C, CCDC9, CCDC90B, CCDC92, CCDC93, CCDC97, CCDC9B, CCL20, CCM2, CCNA1, CCNA2, CCNB1, CCNB1IP1, CCNB2, CCNC, CCND1, CCND2, CCND3, CCNDBP1, CCNE1,
CCNE2, CCNF, CCNG1, CCNG2, CCNH, CCNI, CCNI2, CCNJ, CCNJL, CCNK, CCNL1, CCNL2, CCNO, CCNT1, CCNT2, CCNYL1, CCP110, CCPG1, CCR10, CCS, CCSAP, CCSER1, CCSER2, CCT2, CCT3,
CCT4, CCT5, CCT6A, CCT6A2P, CCT6A3P, CCT6B, CCT7, CCT8, CCZ1, CCZ1B, CD109, CD14, CD151, CD160, CD164, CD164L2, CD1D, CD200, CD24, CD274, CD276, CD2AP, CD2BP2, CD302, CD320,
CD38, CD40, CD44, CD46, CD47, CD55, CD58, CD59, CD63, CD68, CD72, CD74, CD81, CD82, CD83, CD8A, CD9, CD99L2, CDA, CDADC1, CDAN1, CDC123, CDC14A, CDC14B, CDC16,
CDC20, CDC20B, CDC23, CDC25A, CDC25B, CDC25C, CDC26, CDC27, CDC34, CDC37, CDC37L1, CDC40, CDC42, CDC42BPA, CDC42BPB, CDC42BPG, CDC42EP1, CDC42EP2, CDC42EP3, CDC42EP4, CDC42EP5, CDC42SE1, CDC42SE2, CDC45, CDC5L,
CDC6, CDC7, CDC73, CDCA2, CDCA3, CDCA4, CDCA5, CDCA7, CDCA7L, CDCA8, CDCP1, CDH1, CDH11, CDH12, CDH13, CDH15, CDH2, CDH23, CDH24, CDH26, CDH3, CDH4, CDH6, CDH7, CDHR1,
CDHR2, CDIN1, CDIP1, CDIPT, CDK1, CDK10, CDK11A, CDK11B, CDK12, CDK13, CDK16, CDK17, CDK18, CDK19, CDK2, CDK20, CDK2AP1, CDK2AP2, CDK4, CDK5, CDK5R1, CDK5R2, CDK5RAP1, CDK5RAP2, CDK5RAP3,
CDK6, CDK7, CDK8, CDK9, CDKAL1, CDKL1, CDKL2, CDKL3, CDKL4, CDKL5, CDKN1A, CDKN1B, CDKN1C, CDKN2A, CDKN2A-AS1, CDKN2AIP, CDKN2B, CDKN2B-AS1, CDKN2C, CDKN2D, CDKN3, CDNF, CDON, CDPF1, CDR2,
CDR2L, CDRT15P3, CDS1, CDS2, CDT1, CDV3, CDYL2, CEACAM1, CEACAM5, CEBPA, CEBPB, CEBPD, CEBPG, CEBPZ, CECR7, CELF1, CELF4, CELF6, CELSR1, CELSR2, CELSR3, CEMIP, CEMP1, CENATAC, CENPA,
CENPB, CENPBD1P, CENPC, CENPE, CENPF, CENPH, CENPI, CENPK, CENPL, CENPM, CENPN, CENPO, CENPP, CENPQ, CENPS, CENPS-CORT, CENPT, CENPU, CENPV, CENPW, CEP104, CEP112, CEP120, CEP126, CEP128,
CEP131, CEP135, CEP15, CEP152, CEP162, CEP164, CEP170, CEP170B, CEP19, CEP192, CEP250, CEP290, CEP295, CEP350, CEP41, CEP44, CEP55, CEP57, CEP57L1, CEP63, CEP68, CEP70, CEP72, CEP76, CEP78,
CEP83, CEP85, CEP85L, CEP89, CEP95, CEP97, CEPT1, CERCAM, CERK, CERKL, CERS1, CERS2, CERS5, CERS6, CES2, CETN2, CETN3, CETN4P, CFAP119, CFAP161, CFAP184, CFAP20, CFAP206, CFAP20DC, CFAP210,
CFAP263, CFAP276, CFAP298, CFAP299, CFAP300, CFAP410, CFAP418, CFAP65, CFAP68, CFAP77, CFAP90, CFAP95, CFAP97D1, CFTR, CHCT1, CHLSN, CIMIP2C, CIMIP5, CIMIP6, CLBA1, CLMB, COA8, COQ8A, COQ8B, COXFA4L3,
CPAP, CPLANE1, CRYBG1, CRYBG2, CSTPP1, CYBC1, CYREN, CZIB, DCPH1, DEMA1, DEPP1, DEUP1, DGLUCY, DIPK2A, DMAC2, DMAC2L, DNAAF19, DNAAF8, DNAAF9, DNAI7, DOCK8-AS1, DORIP1, DRC2, EMSY, EPCIP-AS1,
EPOP, ERG28, FAAP100, FAAP24, FAM174C, FAM241A, FAM241B, FBXW10B, FERRY3, FIMP1, FIRRM, FMC1, FNDC11, FSAF1, GATD3, GET3, GOLM2, GON7, GPAT3, GPAT4, GPRASP3, GRK2, GRK3, HAPSTR1, HDHD5-AS1,
HDIP1, HIKESHI, HOATZ, HPF1, HROB, IFTAP, ILRUN, INAVA, INSYN1, INTS13, INTS15, IRX2-DT, JHY, KCNJ5-AS1, KICS2, KNL1, KYAT1, KYAT3, LIAT1, LINC02693, LINC02872, LINC02875, LINC02897, LINC02908, LINC02913,
LINC03040, LTAP1, LY6S-AS1, MACIR, MAIP1, MAPDA, MCUB, METTL26, MICOS13, MIR1915HG, MISO1, MIX23, MOSMO, MRNIP, MTNAP1, MTRES1, MTRFR, MYG1, NAXD, NAXE, NCBP3, NDUFAF8, NICOL1, NKAPD1, NOCT,
NOPCHAP1, ODAD1, ODAD2, ODAD3, ODR4, PAK6-AS1, PALM2AKAP2, PAXX, PCOTH, PEX39, PGCKA1, PGGHG, PHAF1, PIERCE1, PLEKHG7, POLR1G, POPDC1, POPDC1-AS1, PRMT2IP, PRXL2C, QNG1, QTGAL, RAB5IF, RBIS, REX1BD,
RIMOC1, RIOX1, RLIG1, RMC1, RMP64, RNF32-DT, RPP38-DT, RTL10, RTRAF, RUSF1, S1PR3, SAMTOR, SELENOH, SGF29, SHFL, SHLD1, SLF1, SLIRP-OT1, SMIM29, SNHG28, SNHG32, SPACA9, SPINDOC, SPMAP1, SPMIP4,
SPOUT1, SPRING1, STMP1, STUM, SVBP, TEDC1, TEDC2, TIMM29, TLE5, TMEM121B, TMEM132E-DT, TMEM250, TMEM266, TMEM267, TMEM268, TOP6BL, TRAPPC14, TRIR, TRMO, TSLIG2, TWNK, UQCC6, VMA22, VPS35L, VPS50,
VSIR, WASHC3, WDCP, XTBD1, YJU2, YJU2B, YWHAH-AS1, ZFTA, ZNF22-AS1, ZNG1A, ZNG1B, ZNG1C, ZNG1E
